# Disseminated Intravascular Coagulation

Organism: Homo sapiens
Source: Enrichr library GeDiPNet 2023
Set type: genes associated with a disease
Resource: http://gedipnet.bicnirrh.res.in/

Genes (27):
- BCOR (BCL6 corepressor)
- CD46 (CD46 molecule)
- CFH (complement factor H)
- CFI (complement factor I)
- F2 (coagulation factor II, thrombin)
- F3 (coagulation factor III, tissue factor)
- F7 (coagulation factor VII)
- FIP1L1 (factor interacting with PAPOLA and CPSF1)
- HELLPAR (HELLP associated long non-coding RNA)
- IRF2BP2 (interferon regulatory factor 2 binding protein 2)
- NABP1 (nucleic acid binding protein 1)
- NLRC4 (NLR family CARD domain containing 4)
- NPM1 (nucleophosmin 1)
- NUMA1 (nuclear mitotic apparatus protein 1)
- OXT (oxytocin/neurophysin I prepropeptide)
- PML (PML nuclear body scaffold)
- PRKAR1A (protein kinase cAMP-dependent type I regulatory subunit alpha)
- PROC (protein C, inactivator of coagulation factors Va and VIIIa)
- PROS1 (protein S)
- RARA (retinoic acid receptor alpha)
- SERPINC1 (serpin family C member 1)
- SERPIND1 (serpin family D member 1)
- STAT3 (signal transducer and activator of transcription 3)
- STAT5B (signal transducer and activator of transcription 5B)
- TBL1XR1 (TBL1X/Y related 1)
- THBD (thrombomodulin)
- ZBTB16 (zinc finger and BTB domain containing 16)
